GO term: ribonucleoprotein granule
Species: Macaca mulatta
Database: Gene Ontology annotations
Description: A non-membranous macromolecular complex containing proteins and translationally silenced mRNAs. RNA granules contain proteins that control the localization, stability, and translation of their RNA cargo. Different types of RNA granules (RGs) exist, depending on the cell type and cellular conditions.
Identifier: GO:0035770
Synonyms: mRNP granule; RNP granule
Parent terms: is a intracellular membraneless organelle; is a supramolecular complex
Child terms with annotated genes: cytoplasmic ribonucleoprotein granule (287); nuclear ribonucleoprotein granule (413)
Aspect: cellular component
Further genes annotated only to more specific terms: 681
Evidence codes: IBA biological aspect of ancestor; IEA electronic annotation

Genes annotated directly (2):
- FASTKD2 (FAST kinase domains 2): is active in, IBA | located in, IEA
- FASTKD5 (FAST kinase domains 5): is active in, IBA | located in, IEA

Genes annotated directly: is active in, IBA (4):
FASTK, FASTKD3, FASTKD1, FASTKD4

Genes annotated directly: located in, IEA (10):
DDX28, RPUSD3, RPUSD4, DHX30, YTHDC2, HNRNPL, TDRD7, GRSF1, TRUB2, FXR1
